Organism: Homo sapiens
Source: miEAA, miRTarBase mature

microRNAs (14):
hsa-miR-1250-3p, hsa-miR-153-5p, hsa-miR-183-3p, hsa-miR-3180-5p, hsa-miR-3923, hsa-miR-4452, hsa-miR-4659a-3p, hsa-miR-4659b-3p, hsa-miR-520a-5p, hsa-miR-525-5p, hsa-miR-5696, hsa-miR-579-3p, hsa-miR-664b-3p, hsa-miR-6875-3p

microRNA set: PLEK
